DeSanto-Shinawi syndrome
Rattus norvegicus, Alliance of Genome Resources disease annotations

A syndrome that is characterized by global developmental delay apparent in infancy or early childhood and associated with characteristic dysmorphic facial features, such as broad forehead, depressed nasal bridge with bulbous nasal tip, and deep-set eyes and that has material basis in heterozygous mutation in the WAC gene on chromosome 10p11 or deletion at chromosome 10p12-p11.

Identifier: DOID:0081126
Synonyms: DESANTO-SHINAWI SYNDROME DUE TO WAC POINT MUTATION; DESSH; developmental delay, behavioral abnormalities, facial dysmorphism, and ocular abnormalities; Facial dysmorphism-developmental delay-behavioral abnormalities syndrome due to 10p11.21p12.31 microdeletion; Facial dysmorphism-developmental delay-behavioral abnormalities syndrome due to WAC point mutation; WAC-RELATED CONDITION
Parent terms: is a autosomal dominant disease; is a syndrome; is a Muscle Hypotonia; is a Developmental Disabilities; is a Eye Abnormalities; is a Craniofacial Abnormalities
Evidence codes: IEA electronic annotation

Associated genes (1):
- Wac (WW domain containing adaptor with coiled-coil): implicated via orthology, IEA based on WAC (Hsa), wcy (Dme)
